Organism: Saccharomyces cerevisiae S288C
Source: Gene Ontology annotations
Aspect: molecular function
Evidence codes: IBA biological aspect of ancestor; IDA direct assay

Genes annotated directly (1):
- IRC3 (double-stranded DNA-dependent ATPase): enables, IDA PMID:32735705; IBA

GO term: forked DNA-dependent helicase activity
Unwinding a DNA helix containing forked DNA, driven by ATP hydrolysis.
Identifier: GO:0061749
Parent terms: is a DNA helicase activity
